Organism: Aspergillus nidulans FGSC A4
Source: Gene Ontology annotations
Aspect: biological process
Evidence codes: IMP mutant phenotype

Genes annotated directly (2):
- areA (nitrogen-responsive transcriptional regulator areA): acts upstream of or within, IMP PMID:62492
- ANIA_00202 (protein arcA): involved in, IMP PMID:11810230

GO term: regulation of arginine catabolic process
Any process that modulates the frequency, rate or extent of arginine catabolic process.
Identifier: GO:1900081
Synonyms: regulation of arginine breakdown; regulation of arginine catabolism; regulation of arginine degradation
Parent terms: is a regulation of amino acid metabolic process; is a regulation of amine catabolic process; is a regulation of small molecule metabolic process
Regulates: regulates L-arginine catabolic process
